Organism: Homo sapiens
Source: Harmonizome dataset CCLE Cell Line Gene CNV Profiles
Set type: cell line
Association: gene-cell line associations by copy number variation of gene across cell lines
Measurement: copy number variation by microarray

High copy number (228):
SPATA17, DHRS4L2, DHRS4, CPNE6, CARMIL3, NRL, DHRS4L1, EMC9, DCAF11, PSME2, FITM1, PSME1, PCK2, RNF31, TSSK4, MDP1, GMPR2, NEDD8, TGM1, TM9SF1, NEDD8-MDP1, IPO4, IRF9, TINF2, CHMP4A,
REC8, OR10G3, CMA1, SALL2, CBLN3, RIPK3, NFATC4, SDR39U1, KHNYN, NYNRIN, NOP9, ADCY4, LTB4R, RABGGTA, CIDEB, LTB4R2, DHRS1, DHRS4-AS1, OR10G2, AP1G2, JPH4, DHRS2, CEBPE, C14orf119, OR4E2,
DAD1, METTL3, GZMH, CTSG, GZMB, THTPA, ZFHX2, TMEM39B, KHDRBS1, MIR208B, C14orf93, MIR4707, RBM23, AJUBA, PRMT5, HAUS4, PSMB11, SLC7A8, CDH24, REM2, PSMB5, NGDN, ACIN1, MMP14, SLC7A7,
LRP10, OXA1L, MRPL52, ABHD4, RAB2B, SNORD8, TOX4, RPGRIP1, SUPT16H, SNORD9, CHD8, LINC00641, MIS18BP1, SNORD127, FKBP3, PRPF39, FANCM, PTP4A2, MIR208A, KLHL28, PABPN1, BCL2L2-PABPN1, BCL2L2, PPP1R3E, SLC22A17,
IL25, CMTM5, EFS, MYH6, TOGARAM1, OR5AU1, HNRNPC, TMEM253, ZNF219, STXBP6, HOMEZ, MYH7, DORIP1, OR4K13, RNASE8, ARHGEF40, RNASE7, TPPP2, NDRG2, RNASE13, RPL10L, RNASE1, FSCB, OR6S1, SLC39A2,
METTL17, OR4K17, RNASE2, RNASE6, EDDM3B, EDDM3A, ANG, OR4K14, OR4L1, RNASE9, RNASE12, RPPH1, PARP2, RNASE11, OR4K15, OR4N5, OR11G2, CCNB1IP1, TTC5, SNORD126, RNASE10, PNP, PRKG1, PIP4P1, APEX1,
OSGEP, KLHL33, TEP1, OR11H4, OR11H6, RNASE4, MIR4307, MDGA2, NOVA1, FAM157A, OR11H12, HNRNPA1P33, NPY4R, DMAC2L, CDKL1, MAP4K5, ATL1, SAV1, SNORA70G, RAP1B, L2HGDH, LRFN5, POLE2, LRR1, RPS29,
LINC01588, LINC01599, VCPKMT, SOS2, ARF6, LOC100507250, CFH, RPL36AL, MGAT2, DNAAF2, RNASE3, SEC23A, KLHDC1, CYP2F1, LINC00842, LINC00645, NEMF, KLHDC2, MIR5586, MIA2, GEMIN2, LOC100288846, TRAPPC6B, PNN, NUP107,
FBXO33, FOXG1, RNASE2CP, CLEC14A, COCH, LOC100506071, LINC00639, SSTR1, LINC01551, SLC35E3, EGLN3, G2E3, SCFD1, AP4S1, MIR624, STRN3, HECTD1, BAZ1A, CFL2, EAPP, OR4K1, OR4K5, OR4M1, OR4Q3, OR4K2,
OR4N2, SPTSSA, IGBP1P1

Low copy number (1157):
SLC8A3, FLJ25758, TPCN2, ADGRE4P, MGAM, KALRN, GBE1, RUFY2, FAM86HP, DBR1, SOX14, CLDN18, A4GNT, FAM138A, PRR23B, MRAS, ESYT3, FOXL2NB, FOXL2, PRR23A, PISRT1, BPESC1, ZNF664-RFLNA, SCD5, LTO1,
FGF19, CCND1, CCDC141, MRPS22, PRR23C, COPB2, PIK3CB, CEP70, NME9, ARMC8, ANKRD13D, SSH3, TBC1D10C, CLCF1, RAD9A, PPP1CA, ALDH3B2, GSTP1, TBX10, ACY3, DOC2GP, NUDT8, NDUFV1, CABP2, CARNS1,
GPR152, CDK2AP2, TMEM134, RPS6KB2, PTPRCAP, CORO1B, CABP4, MYEOV, FGF4, SART1, TSGA10IP, FAIM, MRGPRF, RUVBL1, KDM2A, GRK2, POLD4, PC, C11orf86, LRFN4, RCE1, TOP6BL, RAB7A, LOC653712, ACAD9,
RPN1, SEC61A1, LINC01565, MCM2, TPRA1, AIP, PITPNM1, FGF3, CST6, GAL3ST3, BANF1, EIF1AD, CATSPER1, SF3B2, SRPRB, C3orf36, AP5B1, RNASEH2C, KAT5, MRGPRD, C11orf68, DRAP1, ZP4, C11orf24, TRH,
IL20RB, TMCC1-DT, LINC00333, ACKR4, UBA5, NPHP3, CFAP92, GP9, DNAJB8-AS1, DNAJB8, LOC90246, GATA2, AMPH, RHOD, ABTB1, PODXL2, KBTBD12, SPTBN2, RBM14-RBM4, RBM4, RBM4B, CD248, RAB43, ZDHHC24, CCS,
SLC29A2, RIN1, B3GNT1, BRMS1, CCDC87, RBM14, ACTN3, CNBP, ISY1, ISY1-RAB43, KLC2, RAB1B, PACS1, TMEM151A, YIF1A, CNIH2, CDV3, TF, BFSP2, RYK, AMOTL2, ANAPC13, MIR4788, KY, CEP63,
FOSL1, CTSW, CCDC85B, FIBP, SNX32, LOC100130331, SYT12, CSGALNACT1, TMCC1, IGHMBP2, MSL2, ASTE1, DNAJC13, RHO, H1-8, NUP210P1, TXNRD3, EFCC1, HMCES, COPG1, NPAS4, MRPL11, PELI3, BBS1, ALDH3B1,
MIR4691, NDUFS8, SLC35G2, NCK1, SNORA7B, MBD4, IFT122, KCNK7, MUS81, TCIRG1, MRPL21, PPP2R3A, PIK3R4, COL6A4P2, MIR548I1, ACP3, FADD, PPFIA1, CTTN, MIR548K, LOC100130987, C3orf22, H1-10-AS1, CHST13, H1-10,
DPP3, CTSF, KLF15, KMT5B, SLCO2A1, CFL1, ZNRD2, ZNRD2-DT, FAM89B, EHBP1L1, SCYL1, CHKA, TESMIN, GAL, LRP5, MIR5704, COL6A6, SNORA58, NPHP3-AS1, MUC13, ANO1, PLXNA1, UROC1, ZXDC, CFAP100,
ALDH1L1-AS1, TOPBP1, RPL32P3, MAP3K11, SIPA1, MIR4489, RELA, MIR4690, MALAT1, LTBP3, CDC42EP2, MIR612, NEAT1, OVOL1, PLAAT5, PLXND1, TMLHE, NUDT16, LOC339874, NUDT16L2P, ATP2C1, MRPL3, EFCAB12, FAM86JP, ROPN1B,
ALG1L1P, MIR5092, SNX4, HEG1, OSBPL11, CHCHD6, ALDH1L1-AS2, SLC41A3, MGLL, UNC93B1, TMEM179B, TMEM223, TAF6L, POLR2G, PCNX3, EFEMP2, POLA2, PPP6R3, MAJIN, GPHA2, ARL2, NAALADL1, BATF2, SNX15, ARL2-SNX15,
SAC3D1, CDCA5, VPS51, ZFPL1, TM7SF2, ZNHIT2, ZBTB3, SNHG1, SNORD30, SNORD31, SLC22A9, SLC3A2, SNORD22, SNORD25, SNORD27, SNORD26, SNORD29, SNORD28, SLC22A10, SCGB1A1, AHNAK, SLC22A6, CHRM1, FTH1, SCGB1D1,
SCGB1D2, SCGB2A1, HNRNPUL2, HNRNPUL2-BSCL2, TTC9C, INTS5, GANAB, B3GAT3, C11ORF48, EEF1G, ROM1, CSKMT, TUT1, UQCC3, UBXN1, SNORA57, BSCL2, LRRN4CL, GNG3, ZNF148, UMPS, EEFSEC, ALDH1L1, OR4A47, OR4C3,
ALG1L2, FRMD8, PPP2R5B, CDC42BPG, MRPL49, CATSPERH, SYVN1, FAU, EHD1, SLC22A20P, SLC22A25, TMEM258, FEN1, MIR611, CPT1A, WDR74, NXF1, STX5, FADS1, RAB3IL1, FADS2, MIR1908, BEST1, SCGB1D4, ASRGL1,
LGALS12, PLAAT4, PLAAT2, RCL1, ZFTA, SPINDOC, RTN3, DZIP1L, MDC1, TUBB, FLOT1, IER3, ITGB5, SLC12A8, NRM, PPP1R18, C6orf136, DHX16, ATAT1, HCRTR2, GFRAL, FKBPL, ATF6B, AGBL2, FNBP4,
OR4X1, OR4X2, OR4S1, OR4B1, TIGD3, SLC25A45, DPF2, MYRF, MYRF-AS1, MEN1, MAP4K2, RASGRP2, SLC22A12, SLC22A11, NRXN2, TNXA, CYP21A1P, CYP21A2, SLC22A8, FADS3, NFKBIE, MIR4647, SLC35B2, TMEM151B, HSP90AB1,
SLC29A1, ATL3, MARK2, RCOR2, MTA2, EML3, MTG1, SHANK2-AS1, CAPN1, MCCD1, AIF1, ACAD11, NPHP3-ACAD11, SFTA2, VARS2, MIR4640, DDR1, GTF2H4, MUC21, MIR4642, SPATS1, DAGLA, TMEM216, TMEM138, CYB561A3,
TKFC, DDB1, VWCE, PTPMT1, MTCH2, KBTBD4, FAM180B, NDUFS3, C1QTNF4, SYT7, LRRC10B, MIR4488, CPSF7, MIR3664, MIR192, MIR194-2, SNORD84, NFKBIL1, ATP6V1G2, NCR3, TNF, LST1, LTB, LTA, SF1,
PYGM, HLA-DRA, C4B, DXO, WHR1, C4B_2, C4A, MIR1236, DRC5, FBXO9, MIR1237, RPS6KA4, BAD, GPR137, TRMT112, PPP1R14B, KCNK4, CATSPERZ, CCDC88B, PRDX5, ESRRA, MRPL14, TMEM63B, CAPN11, MICB,
FAM86C1P, MIR4646, APOM, LY6G5C, LY6G5B, CSNK2B, GPANK1, C6orf47, TSBP1, GSTA3, HLA-E, GNL1, MUCL3, MUC22, HCG27, POU5F1, TCF19, C6orf15, CDSN, TRIM51G, TRIM49B, HLA-C, SACK1B, OR4C45, MIR877,
ABCF1, PPP1R10, MRPS18B, PRR3, CDC5L, NUP160, RPLP0P2, SAXO4, MS4A13, MS4A8, MS4A15, MS4A10, CCDC86, PTGDR2, ZP1, TMEM132A, PRPF19, TMEM109, SLC15A3, FAM86C2P, DDX39B, SNORD117, ATP6V1G2-DDX39B, BTNL2, SNORD48,
HSPA1B, NEU1, SNORD52, SNHG32, SKIC2, CFB, EHMT2, SLC44A4, ZBTB12, C2, NELFE, VWA7, VARS1, SAPCD1, LY6G6C, LY6G6E, LY6G6D, CLIC1, MPIG6B, DDAH2, LY6G6F, ABHD16A, MSH5-SAPCD1, MSH5, INCENP,
AARS2, TNXB, GSTA4, CILK1, GCM1, PLCB3, STAG1, NAA40, FKBP2, COX8A, SLC22A24, PGK2, CRISP3, CRISP2, GUSBP4, GLYATL3, RHAG, C6orf141, PSORS1C2, GSTA5, MS4A5, MS4A7, MS4A6E, BAG2, RAB23,
PSORS1C1, DHCR7, MIR5002, FLJ42102, LINC03040, FOLH1, LINC00301, COL21A1, CD5, RPS16P5, MIR5685, HLA-B, ATG2A, OR4C46, IL17F, IL17A, MIR206, MIR133B, OR4A5, HCG23, HSPA1A, ELOVL5, HSPA1L, LSM2, LOC730101,
FLRT1, EFHC1, PAQR8, MCM3, AGPAT1, RNF5, EGFL8, PPT2-EGFL8, PPT2, LOC100507547, PRRT1, GSTA7P, TRPT1, NUDT22, VEGFB, DNAJC4, MMUT, MRPS10, GUCA1B, CENPQ, CRISP1, BMP5, ENPP5, ENPP4, DLC1,
BAG6, SNORA38, MS4A12, MS4A14, DHFR2, BEND6, HLA-L, KLHL31, RPP21, DEFB133, DEFB114, DEFB112, DEFB113, DEFB110, PSORS1C3, TRIM64C, KRTAP5-7, PLA2G7, ANKRD66, SLC25A27, TDRD6, CCDC14, ROPN1, LOC100129216, NADSYN1,
KRTAP5-10, KRTAP5-11, KRTAP5-8, KRTAP5-9, AGER, PBX2, GPSM3, RAB6B, SDHAF2, VEGFA, GTPBP2, MAD2L1BP, RSPH9, MRPS18A, CD6, TFAP2D, ZBTB11-AS1, PCNP, ARB2BP, PDCL3P4, TRMT10C, ZBTB11, SCGB2A2, GUCA1A, FRS3,
TOMM6, PRICKLE4, PGC, MYLK-AS1, CELF1, OR5AK2, OR5AK4P, ADGRF5, SPDYC, TRIM40, TRIM10, TRIM15, TRIM26, PRRC2A, OR5H14, OR5AC2, OR5H1, NSUN3, MS4A6A, MIR4641, STX19, RIOX2, LRRC1, TFEB, SNORD67,
MIR5582, MRPL16, OR5H15, OOSP2, MS4A3, MEP1A, FERMT3, TJAP1, LRRC73, DLK2, POLR1C, YIPF3, XPO5, POLH, IMPG2, ZNF451, KIAA1586, TFAP2B, VPS37C, CEP97, RPL24, LOC100507205, MIR129-2, MIR670, OR5H2,
OR5H6, TINAG, ATP6V0CP3, TBCC, BICRAL, PEX39, RPL7L1, DNPH1, TTBK1, ZNF318, SLC22A7, CRIP3, HNRNPKP3, API5, PLAAT3, TRAM2, NR1H3, ACP2, DDB2, ARFGAP2, PACSIN3, RAPSN, PSMC3, MYBPC3, MADD,
HSPBAP1, SLC49A4, CD86, LOC100129550, GOLGB1, IQCB1, OR4A15, CSTPP1, OR4A16, TRIM51HP, OR5K4, OR5K1, BYSL, MED20, NEK11, CLDND1, GPR15, OR5K2, ADGRF1, OR5M1, OR9G4, OR5AP2, OR5AR1, OR9G1, OR9G9,
ST3GAL6-AS1, TRIM31, ST3GAL6, SENP7, OR8H2, OR8I2, NCR2, TREML3P, TREML5P, TREML4, TREM1, TREML1, TREM2, APOBEC2, OARD1, TSPO2, MS4A4A, GABRR3, FOXP4, TAF8, ADGRF4, OPN5, ADGRF2P, MIR3165, FOLR3,
LAMTOR1, RNF121, IL18BP, LOC100133315, CYP39A1, LRP4-AS1, CHRM4, MIR4688, MDK, DGKZ, CREB3L1, MIR586, OR10V1, OR5D16, TRIM51, OR10AG1, OR7E5P, OR5F1, OR5AS1, NOTCH4, OR4C13, OR4C12, LINC01512, MACROD1, TMEM108,
MS4A2, CBLIF, PGA5, STIP1, POLR1H, PPP1R11, C11orf96, SEC14L1P1, ACCS, CD82, PRPH2, UBR2, PTK7, SRF, CUL9, TTC17, CPOX, TEX55, SLC39A13, WIZ, MIR1470, RASAL3, PGLYRP2, MIR198, LRRC58,
ILDR1, NXPE3, PARP14, DTX3L, PARP15, SLC15A2, RABL3, NDUFB4, HGD, STXBP5L, EAF2, RNF39, OR5K3, USP49, OR8H3, OR8J3, OR5J2, OR8K5, TMEM14A, LINC00879, APLNR, LRRC55, GPR156, OR5M10, ZBED2,
MIR3973, TRIM39-RPP21, TRIM39, FJX1, HSD17B12, KLC4, KLHDC3, GNMT, CNPY3, PTCRA, MEA1, RRP36, PPP2R5D, PEX6, CUL7, MRPL2, RUNX2, NFYA, UNC5CL, NECTIN3-AS1, OR5D18, OR5L2, FOLR2, FOLR1, CCDC80,
SLC35A5, PHOX2A, INPPL1, ARL13B, ARL6, MIR3162, OSBP, CD200R1L, OR4D9, OR4D11, TRERF1, OR5AN1, CDC50CP, CFAP418-AS1, CRYBG3, ZNF408, CKAP5, MIR3160-1, MIR3160-2, MYLK, TAGLN3, OR10V2P, MIR567, C3orf52, SLC9C1,
GCSAM, TMPRSS7, LOC646813, OR5W2, NEIL3, OR5I1, MIR139, NR1I2, TDRG1, RAG1, TCN1, CFAP91, CD200R1, TREML2, EXT2, ACCSL, COX17, RAG2, UPK1B, B4GALT4, TFG, TNFRSF21, CYP4F3, CYP4F22, OR5M11,
NOTCH3, FREY1, PEX16, LARGE2, HACL2, SYDE1, C6orf132, KPNA1, WDR5B, FAM162A, MIX23, CSTA, CASR, ARGFX, ABCC10, PRG3, PRG2, OR10H5, CYP4F24P, OR10H3, P2RX3, SSRP1, CNOT12, LINC00488, LINC01205,
C3orf85, OR5T2, DPPA2, DPPA4, TRAF6, SLC35C1, OR5D13, OR5D14, OR5L1, NECTIN3, PROS1, OR5A2, OR5A1, PATL1, GTPBP8, RMP64, FAM111A, NUMA1, LRTOMT, ANAPC15, MPEG1, DTX4, OR4D10, TBC1D23, PTCHD4,
F2, ARHGAP1, PLCXD2, STX3, ABHD10, LINC00951, STARD10, MIR4692, ARAP1, PDE2A, HCLS1, TOMM70, LNP1, MOCS1, MLIP-IT1, ALKBH3, ALKBH3-AS1, MAPK8IP1, ALX4, CRY2, POPDC2, PLA1A, TMEM45A, OR10H1, UCA1,
PKHD1, PDIA5, CYP4F8, HMGCLL1, OR5M8, OR5M9, OR5M3, OR8U3, OR8J1, OR8U1, NFKBIZ, IGSF11-AS1, EPHX3, BRD4, OTUB1, GSK3B, PARP9, ADCY5, SLC43A3, SLC43A1, TIMM10, CLPB, CD96, GLYATL1, FAM111B,
TRIM44, HCG18, HCG17, OR5T3, OR4C16, LRP4, DRD3, ZNF80, QTRT2, ATG13, CSTF3-DT, PHLDB2, CSTF3, SYT13, ATG16L2, COL8A1, NIT2, C11orf91, MIR4796, BTLA, ZPLD1, CD80, TMEM39A, TIMMDC1, POGLUT1,
ADPRH, MIR1343, FBXO3, ELF5, DST, LOC152225, GSTA1, LOC440434, FSTL1, POLQ, CFAP44-AS1, SLC5A12, TMX2, RTN4RL2, CLP1, MIR130A, SMTNL1, SERPING1, YPEL4, UBE2L6, SELENOH, BTBD18, GAP43, CCND3, LINC02716,
LIN7C, BBOX1, CCDC34, BDNF-AS, OR8K1, OR8K3, OR5T1, OR8H1, MIR568, ADCY10P1, OR4C15, TIGIT, OR4D6, HIPK3, MIR3921, PAX6, HARBI1, AMBRA1, LINC00294, LOC221122, KCNK16, TP53I11, LOC100507384, KCNK17, RCN1,
EIF3M, HCG22, DEPDC7, GUSBP2, RELT, P2RY6, CAT, DEFB108B, AKAP8, FIBIN, ZDHHC5, MIR4446, SPICE1, NAA50, USF3, MED19, CTNND1, NAT10, LMO2, BDNF, RETNLB, LIPT2, COMMD9, MIR4696, MS4A1,
DUSP14, PTPRJ, C17orf78, RCAN2, CD44, LINC00636, TCP11L1

Gene set: ML1
Human acute myeloblastic leukaemia cell line from human peripheral blood. Morphology: Myoblast. (BRENDA Tissue and Enzyme Source Ontology, BTO_0001884)
